Organism: Danio rerio
Source: Gene Ontology annotations
Aspect: biological process
Evidence codes: IBA biological aspect of ancestor; IEA electronic annotation

Genes annotated directly (6):
- aldh9a1a.1 (aldehyde dehydrogenase 9 family, member A1a, tandem duplicate 1): involved in, IBA; IEA
- aldh9a1b (aldehyde dehydrogenase 9 family, member A1b): involved in, IBA; IEA
- bbox1 (gamma-butyrobetaine hydroxylase 1): involved in, IEA; IBA
- slc25a47a (solute carrier family 25 member 47a): involved in, IEA
- slc25a47b (solute carrier family 25 member 47b): involved in, IEA
- tmlhe (trimethyllysine hydroxylase, epsilon): involved in, IEA; IBA

GO term: carnitine biosynthetic process
The chemical reactions and pathways resulting in the formation of carnitine (hydroxy-trimethyl aminobutyric acid), a compound that participates in the transfer of acyl groups across the inner mitochondrial membrane.
Identifier: GO:0045329
Synonyms: carnitine anabolism; carnitine biosynthesis; carnitine formation; carnitine synthesis; vitamin Bt biosynthesis; vitamin Bt biosynthetic process
Parent terms: is a amino-acid betaine biosynthetic process; is a carnitine metabolic process
